single-stranded dna binding
Homo sapiens, Harmonizome dataset GO Molecular Function Annotations 2015

Interacting selectively and non-covalently with single-stranded DNA. (Gene Ontology, GO_0003697)

Link: http://amigo.geneontology.org/amigo/term/GO:0003697
Set type: molecular function

Genes (75):
TSN MCM4 PMS1 YBX1 RPA2 XPC POLR2D RTF1 CRY2 ERCC4 BRCA2 MCM6 NABP2 RBMS1 SWSAP1 TDP2 ERCC1 MSH2 ANXA1 TSNAX RAD51B FUBP1 SSBP3 SETMAR TDP1
ALYREF MCM7 NEIL3 RPA1 PURA SSBP2 RAD51D WBP11 RAD23B HNRNPA1 RPA4 TWNK RAD23A SPEN NABP1 HMGB2 POT1 STN1 HNRNPK LONP1 CNBP PURB MLH1 JCHAIN POLR2G
PCBP1 PARK7 LRPPRC SSBP1 ERCC5 RPA3 YBX3 HMGB1 CDC45 BLM HSPD1 TEN1 HNRNPA2B1 MEIOB MSH3 MLH3 SSBP4 RAD51 TREX1 RAD51AP1 SUB1 DDX11 IGHMBP2 CTC1 PMS2
